# plumule (part 1 of 2)

Organism: Homo sapiens
Source: Harmonizome dataset TISSUES Text-mining Tissue Protein Expression Evidence Scores
Set type: tissue
Association: protein-tissue associations from automated text-mining of biomedical literature
Measurement: association by text-mining

The primary bud of a plant embryo usually situated at the apex of the hypocotyl and consisting of leaves and an epicotyl. (BRENDA Tissue and Enzyme Source Ontology, BTO_0001495)

Genes (3477):
PCK2, PCK1, GUSB, KLK3, ALB, MGAM, INS, AFP, SPX, CAT, MDH1, APOLD1, PLAT, HAO2, HAO1, ALPG, ALPL, ALPP, MDH2, AMACR, CD4, GLUL, SOD2, SKAP2, F2,
PPP3R1, SP6, GLDC, DECR1, DNAH8, ACP3, GOT1, ERBB2, GOT2, CD68, NDUFB8, KRT7, CD34, FN1, VIM, SMUG1, GFAP, PGR, MYB, LSM4, PCNA, BOLL, AGPS, ENO2, GGT1,
ESR1, TGFB1, MMP9, ACE, EGFR, TNF, GCG, IL1B, PYGL, PYGM, PYGB, SST, TARS1, GSR, NOTCH1, FTH1, FTL, ICAM1, TP53, TRIM37, SYP, TG, MBP, GLB1, TF,
PAPSS1, IDH2, CALCA, PKM, APOE, F8, IRF6, RICTOR, PPAN, ME1, UGP2, APP, MMP2, CD79A, EDA, CHGA, TSPO, FBP1, G6PD, LARS1, HBA2, CBS, LYZ, ACRV1, HFE,
ZNF135, NES, PRODH, AQP4, AIF1, SP9, KRT5, LOX, IL6, MANBA, KLK15, MMP12, KRT19, TH, HBA1, AXIN2, ATP12A, IVD, ATP4A, LRP5, IGF1, SRMS, GGT2P, PFKM, GSTA4,
PPY, PDPN, GSTA3, GSTA2, GSTA1, NPY, MOG, NCKAP1, GAPDH, TMPRSS2, CRP, ATN1, GJB6, KRAS, FUS, DNTT, PTH, HK1, NCAM1, VCAM1, CCL2, NRAS, ITGA2, GPC3, FGF2,
MNX1, PPP1R17, MAP9, PKLR, ITM2B, TAC1, CASP3, ME2, CS, TIMP1, STK10, CALM1, TNC, LAP3, KRT20, CD44, MPO, RBFOX3, PAOX, HPGDS, REN, TTR, CALM3, CALM2, IFNB1,
CCM2, HRAS, ME3, ALK, POMC, CSN1S1, NSA2, TXN, TERF1, ACHE, F3, ASNS, HLA-B, MATK, GAST, G6PC1, PGRMC1, EFS, CD6, OCLN, CST7, NPS, VWF, IDH1, PRRC2A,
ENTPD4, DCX, RNASEH2A, EMG1, EPGN, RDH11, PGP, DCN, IL2, BCHE, ITGAM, GPR152, PSEN1, SPINK1, PRSS1, LRBA, GSTP1, DCXR, NAA15, CLDN5, MMD, VEGFA, ATP11A, NLRX1, RBBP9,
CP, CXCL10, CDH1, PTGDS, ALDH18A1, ALG11, COL18A1, HMOX1, MRS2, EDN1, CX3CR1, CXCL12, FOS, DBH, ETFA, DNAJC22, SLC25A1, NGF, LGALS3, PPA1, MMP7, CYP2B6, KNG1, MVB12A, PTPRC,
UGDH, KDELR1, SPEG, KRT8, LEP, AR, CD163, TFRC, IGSF9, HSPA4, AQP1, MMP1, CCL3, NDUFAB1, CDKN2A, TJP1, TAP1, ABCB1, SCP2, PGK1, VIP, PTGS2, GAL, SLC25A16, PLG,
DPP4, CXCR3, PPARGC1B, CTSB, ARPP21, GPI, PTGDR, MIB1, PROM1, ADH1A, GDNF, LAX1, EDNRA, MTR, COCH, ACO1, BDNF, FLNA, SEC24B, ITGA4, CXCL2, PTPRM, SLC6A12, SLC6A16, NT5E,
GPX5, GPX4, THY1, GPX1, AGXT, SERPINC1, HMGA1, HAMP, SLC6A13, NPEPPS, CXCL9, PGD, FNTA, SS18L1, MB, AOX1, S100A9, SFTPD, MACF1, BFSP2, MUC5B, SELP, LGMN, SLC2A1, PRF1,
KLHL27, SLC6A9, INF2, IL1A, HGS, SLK, YME1L1, COMT, MEOX2, NOS3, B2M, LSR, AKT1, SLC6A5, DMBX1, PLVAP, BLOC1S6, CTSD, TLR4, DSC1, EML4, CCR2, SPP1, TIMP2, FASLG,
BAX, SFTPB, OLIG2, CTSA, AMT, CCN2, CDIPT, IL10, NTS, HPR, CST3, ADH5, FGF7, B3GAT1, GFER, PER1, NLRP2, FH, NKX2-1, SCGB1A1, MKI67, KCNK6, CTSC, CD86, MTHFD1L,
KRIT1, PDGFB, PSAT1, FLT1, GPT2, CILK1, IFNA1, CASD1, GBA1, SLC6A18, GNRH1, ZBTB25, LTF, TGM1, CUTC, NADK, PDSS1, ASL, ACTB, ACTG1, AMD1, SERPINA4, PPP1R12A, FGF1, FBL,
JUN, SLC12A3, KIR2DL3, PRTN3, GLUD1, ACSL1, FBLL1, SHMT2, GGPS1, HSPD1, TP63, CD82, GLRX, TMSB15A, PSMB4, CELA3B, HBE1, TYR, HAS1, FLNC, ACO2, NF1, GZMB, SLC40A1, SLC25A3,
NID1, SLC6A17, PRNP, CHRM3, CPQ, SLC49A4, SELE, EEF1A1, TEF, MPIG6B, PIK3C2A, CCL4, LDLR, LGALS1, PEG10, GJA1, VCAN, TPI1, GRP, OR10K1, LGALS4, EFNA5, FOXL2, CELA1, CARD17P,
LPCAT3, GML, INA, BRD1, SFTPC, SPTBN1, CALB2, S100B, WDR53, CCR5, GLUD2, SRY, MAPT, NLRC4, MLST8, IGFBP3, GNL1, PPCS, PLA2G1B, MGAT4C, EXPH5, TAT, GCM2, CXCL1, PNMA2,
CTRC, DSG1, RNASE3, ACAN, SPARC, SLC6A20, FDPS, CSF2, UBA52, OR4F29, CCK, MMP3, PLAU, IL2RA, MRM1, LAMB2, CX3CL1, CLU, POLI, UXS1, KRT14, MUC1, AGO1, F9, MAP2,
PIGY, EEF1A1P6, TCERG1, MRC1, ALLC, RPS16, FSCN1, FBLN2, MTSS1, POR, ORM2, MMP14, KIR2DL1, TXLNG, MON1A, ABRA, ACAA1, WNT10A, TLR2, SIX2, ACAT1, GLYCTK, ADGRV1, RB1, HOPX,
WDFY2, FOXP3, DSG3, FDFT1, ENTPD5, DHPS, PRL, GCK, IVL, CPN1, EWSR1, KRT18, SLC5A4, MLANA, WT1, HP, CWC15, THBD, ISYNA1, GLA, SHMT1, PNP, DGAT1, AOC3, SERPINA1,
LBR, CCND1, MLX, ODC1, PAH, ESAM, GSX1, MBD1, PRAMEF12, MED20, FES, ABCA3, OXSM, BCR, CYP1A1, CYP20A1, PI3, PPIG, TRPC4AP, HCCS, CALR, MME, SOX9, DMRTA1, PTGS1,
HLA-C, SETD2, SERPINB1, BTNL2, PPARG, TMEM204, OPRK1, GPT, MKS1, MBTPS1, NPTXR, ZDHHC22, IL1R1, SLC6A14, PTOV1, DUSP11, SDF2, PTH1R, MET, SORD, CLDN1, KMT2A, TRH, ELN, ATP8A1,
PDCD10, NDUFS7, ARG2, ARPC2, BRCA1, ENO1, CLDN7, SCHIP1, PER2, CYP4F22, OR10T2, MYD88, AFF2, ADA, SMOX, CAMP, SUCLG2, CAND2, ENTPD8, SAG, EPCAM, SLC15A4, ACKR1, GH1, NGLY1,
IGF2, ABCC3, PGAM2, PER3, TUBB, SRM, BCKDHA, OPA3, LY75, CD38, TNFSF13B, FOLH1, RAB17, STPG1, SELL, NME2, OTC, ELANE, ADH4, CAV1, WDR20, HHAT, APOB, PRKCSH, LCK,
CA2, ACSS2, CXCL8, PROS1, SMAD4, MMP13, NPPA, SEBOX, PSORS1C2, OAT, TP53INP1, PPOX, PRAMEF20, CTNNB1, RPS19, DAND5, MRPS7, SECISBP2, PDGFRA, TAF9, PGAM1, GSTM1, CCNK, BBX, GPANK1,
BMP2, NAA10, ENGASE, LXN, CA6, PRLR, CD40, TBL3, FGFR2, IL4, BPGM, USF2, ANKRD11, CTU2, CASK, EXTL3, BCAN, PIGG, GREM2, SERPINE1, CD99, NCAN, CD5, SETD1A, ENTPD1,
ETV1, NOTUM, GAGE12F, HIF1A, CRYZ, SRC, ARG1, PYCR1, HEXA, HMGCR, KRT10, ABCB4, LSS, PRB3, CADM1, HMGA2, PIF1, PNLIP, MPV17, MDN1, LIM2, ACAT2, CASP8, IDE, SDCBP,
PRB1, RGMB, TADA3, NLRC3, TPO, SCN10A, H4C3, H4C2, H4C1, H4C6, H4C5, H4C4, H4C12, H4C11, H4C9, H4C8, H4C15, TUB, H4C14, MAP4, H4C13, TXNL4B, H4C16, HSP90AA1, STING1,
CFAP74, NFXL1, CCL21, RNASE1, PYY, FLG, CRYGD, NOS2, INVS, TFR2, CINP, MN1, ENTPD3, ESR2, CYP2E1, SMAD2, SLC26A2, DCD, TFAP2A, UMPS, PDPR, TRIAP1, CA10, FBXL20, CA8,
NOTCH3, TNFRSF1A, SLC6A15, WFDC13, SLCO1B3, HMGB1, TREH, F5, CD19, MPG, HLA-DRA, TFF3, MCM8, PRDX5, CD69, CCL5, MVK, BGN, PC, SPAG1, TBP, CSTA, ZNF318, PLAUR, SEPTIN2,
CCR7, VPS72, CIRBP, RNF6, HBB, SARNP, XPOT, ABCG2, LYVE1, HLA-E, CA9, SSR1, HJV, SERPINF2, LIG3, OPRPN, TCHH, IFNA2, NOC2L, ANO1, SRI, GP5, SLC25A20, CXCR2, EIF5A,
C5AR1, SLC6A7, KDR, UROD, GALP, HAND2, PTEN, COPS8, BRCA2, VCL, LALBA, MTERF1, SLC5A7, PFN2, PCSK7, IL1RN, SIX1, AURKAIP1, XDH, PSORS1C1, DICER1, DNM2, MAP4K5, COL4A1, DGAT2L6,
RBM27, MID2, GOT1L1, CYB5A, RAB1A, PGF, ZFYVE1, FLVCR2, ACAA2, OR3A2, SLC6A1, CD59, MAFF, PROP1, KRT34, CDK5R1, SERPINB6, POC1A, MS4A2, CA3, OLAH, RUNX1T1, CA1, BACE1, TMEM190,
WRNIP1, SLC6A6, LUM, CHAT, PRKAR1A, SLAMF9, LPL, AASS, FASN, RHO, AVP, RPS3A, NBPF10, ALAD, EZH2, BSG, SLC6A11, SELENOM, NOTCH4, MAB21L1, RHOA, NRP1, PRDM11, TSC2, MED25,
NFX1, CAPN1, PHGDH, CR2, AMELY, PROX1, TMEM154, TMEM216, AGER, LIPT1, TSKU, ENPEP, HSPB8, SLC45A2, HBD, DNA2, MMP8, NAAA, SMAD7, TOP1, WIPF2, POLR3B, DMD, KIN, OR10J5,
CA4, TUBA1A, PYM1, CFTR, PAX6, UGT1A9, MGP, ERG, AKR7A2, MAT1A, F7, UGT1A1, LRP4, CLCN1, BGLAP, CSH2, INPP1, STAB2, ZFYVE19, XPNPEP1, CTSL, SLC16A8, ASGR2, CDX2, SERPINB3,
FECH, ABAT, C3, ACP7, PDYN, STK16, PAX2, CLDN3, CA5B, MYLK, SMPD1, PTPRZ1, ITGAL, RNASE10, ASIC5, HTRA1, HAPLN2, MCOLN1, BCL2, SLC6A8, HEXD, BDH1, COL1A2, FABP3, PPP1R14A,
ESCO2, ASGR1, ARHGDIA, CYCS, UBAC1, NEGR1, DYNC1I2, MORF4, PFN1, LATS1, ADM, EPHB4, H3-7, UGT1A7, CALD1, VEGFC, DDX21, ATP13A3, TGFB2, SPSB1, NEDD8, ANXA3, IFNG, H3-3B, H3-3A,
UGT1A10, COASY, ADH1B, UGT1A8, UGT1A5, EPHA4, IL17A, CD55, BTF3, KRT75, PIP, UGT1A4, ANGPT1, PANX1, CDSN, CD40LG, BDKRB2, MAEA, SIAE, NBPF8, NDUFS4, CSN2, RAG2, SEMA5A, GSTM2,
TRIM29, GCFC2, NOG, NME1-NME2, CSH1, FABP9, MBNL1, IDS, C6orf15, ATP5PO, RPP14, TYMS, LIPC, GOLPH3, TMEM51, LST1, LIPK, FLAD1, AHR, NACAD, SLC7A4, PPT1, HLX, ODAD2, LIF,
CYP2D7, CD80, EIF3M, PRDX6, NETO2, MARK4, ABI3, ADCYAP1, PLD5, CCT5, SCARB1, CCL20, ACACB, STC2, GSDMA, CHRM5, EFNB2, UBE2C, KRT6A, FER, CXCL11, NDC1, FA2H, NR3C1, LCAT,
SLC16A7, UST, IFI44L, AMELX, SSR2, PFDN2, TACC3, AQP9, YJU2B, DAXX, CYP2D6, USP18, FSCN3, MKKS, NKIRAS1, TLR3, RETNLB, ALDH6A1, GJB1, HPSE2, NPR1, MMP15, CACNB4, AMN1, FRMD6,
CXCL16, CCL19, SNRK, TPT1, PHB2, ECD, SLCO1B1, BCL2L1, PAF1, MLN, ABCC1, FBLIM1, IMPACT, HEXB, MTOR, CASP9, TNFRSF12A, RPL22, FSCN2, SLC6A19, TUBA3D, CLEC17A, SEPTIN1, IREB2, CLEC2A,
ANGPT2, IGLV3-9, IGLL5, HPGD, PPP6R1, PTGES, MAPK14, PMVK, JMJD6, IFNL3, MUC2, PTHLH, IL13, TNFRSF11A, SNRPD1, PAX7, HLA-A, HMX1, HAND1, LCN2, SERPINE2, SLC10A3, TERF2, SAMHD1, EXOC7,
FOXH1, GAGE12I, ANKRD22, ENG, WAPL, POLR2A, CLDN22, PPBP, SCRT1, CSTL1, ZHX2, HMGB2, TECR, AP1M2, SHC4, CNGB1, HES2, SLC71A2, HSD3B1, DDB1, COL3A1, HGF, CSNK2B, TUBA3C, CYP2A6,
REXO1L1P, IGHV3-30, IARS1, PTX4, OGDH, ASPRV1, CMA1, F12, ARAF, PIDD1, CYP7A1, PARP1, NYNRIN, ROS1, ASMT, CCL11, GJB2, MSMB, DAG1, PIN1, SLC10A2, ARF4, CHL1, CD24, NAIP,
ATP7A, TKT, ZNF830, RPIA, AP2M1, STC1, PITPNM1, HNMT, ILF3, DKKL1, EPO, PIN4, PCLAF, MYCN, MRI1, CYGB, GPR162, FCN3, PANX3, EIF3E, TNPO2, C1orf174, EMX1, BZW1, LINS1,
FAU, TRMT1, NHS, FAR1, ESYT1, CAD, ASB2, SPOCK1, TRIM25, GLE1, EQTN, UBE2D4, DSG2, SARM1, SLC30A1, UBE2E1, HVCN1, UBE2T, AKIP1, HTATIP2, UBE2E3, DSC3, JUP, DUSP12, SUB1,
MYOG, PFN4, TUBA1C, ATP6V0A1, DET1, PAPSS2, PLS1, ZNF346, RBMS2, GAA, NIPAL4, MYOD1, PLAC8, TBCD, ATAD2, ASPG, SLC30A5, DUSP8, UBE2G2, GAPDHS, MAPK6, UBE2L3, GSX2, PKP2, ACACA,
IDI1, UBE2I, EXT1, SPHK1, RNASET2, GMPR, DSP, RIPK4, HSPE1, EIF4A2, TMEM11, COLQ, UNK, LEFTY1, KRT1, ABCC11, DBI, PPME1, TCF19, UBE2A, APLF, CCHCR1, CDH2, GANAB, IRX2-DT,
PTBP1, FBP2, FAM107A, GSS, AKNA, MUSTN1, FLG2, POLR3GL, EN1, NR1D1, RAPGEF5, ACSM3, EDIL3, LEFTY2, GIPC1, MAP2K4, ZNF335, FDXR, CGA, C1D, RPL32, HIP1, SLN, SCN2A, CPM,
PIGP, ROM1, POLE, PRKN, USP9X, POLN, MIB2, PHLPP1, BIN2, HRNR, CDH4, SDSL, EXOC6B, AGL, GANC, DCTN2, RHOC, SAE1, CD36, TNP2, HBG2, ALOX12B, BIN3, CYP26A1, ACOT13,
SDHAF3, CLMP, MAP3K5, TPK1, THUMPD1, NR1H3, SYPL1, CLPP, CTRL, NSUN2, LYST, PRPF40B, TTN, PLN, ENDOU, SEC13, XPC, H3C6, ZNF174, PKP1, DNAJB6, NPPB, HIVEP2, H3C3, H3C10,
ELP4, GNA12, ADGRE1, SCARB2, H3C1, RPL21, ELP1, MYEF2, WFDC5, ATG10, MARCHF7, RGS2, PRKCZ, ABO, GATA4, RPL9, SP3, SKAP1, RACK1, CBY1, SLC35B4, XYLB, HLA-DRB5, MYH6, ANXA6,
RPL29, WFDC12, PLEKHB1, ZKSCAN7, PELO, TIMM17A, ERH, RYR2, BBS2, DSC2, TNNT2, PLCH2, ELF2, ARF5, LOXL3, RPE, NSMCE2, UGT8, NME3, NME4, CYFIP1, SIGLEC10, CHST8, OPN1LW, OPN1MW2,
RPL13, TAGAP, SUN1, OPN1MW, RYR1, ZNF675, ADK, BBOX1, FADS3, TNNI3, SIX3, SLC27A1, LOXL4, SDHAF2, IK, CHORDC1, ECM2, ZBTB17, MEF2C, PPP3R2, EEA1, SCD, TXK, LMNA, GRIK2,
ABCC8, DES, INTU, ATP2A2, TCTA, DCK, LORICRIN, SLC8A1, RPS7, TUBE1, GCDH, CD2, SLC2A5, PCBP4, RAB23, ACOT7, FMN1, CHMP2A, COPB1, TRIM46, ATP5MC2, BAZ2A, EIF5A2, ATP5MC1, CAV3,
STAT3, COG8, TST, PNMA1, TPCN2, NALF2, SIX6, CASQ2, NASP, UBE2N, SHROOM2, ARHGAP6, TMBIM6, UGGT1, TYRO3, CFAP410, MEF2A, AURKB, SHH, ID1, FZR1, TMEM131, ATP5MC3, FKBP1A, YWHAB,
TOM1, SEC23A, PHF1, XIRP2, MYL2, GFPT2, NGFR, CTF1, CASQ1, OLR1, HSPA8, KCNA5, TOMM20, CAMKK2, SLC16A5, RAB28, KLK1, WWOX, KIF22, SCN5A, AMY1C, AMY1B, AMY1A, TGM2, KCNJ2,
MIPEP, GLG1, MYLIP, TPM1, SIX5, RHOV, UAP1, MUSK, ADRB1, KCNQ1, PRM1, KRT2, ADCY2, EGLN2, EMD, HCN4, BDH2, ELP2, FBXO32, TAS1R2, BMP4, KRT37, GALM, CCT2, KCNJ11,
MYF5, ELK3, SRF, KAT6A, CD9, PTP4A3, SIK1, MAP2K3, CR1, GJA5, TBX5, SLC16A6, ATAD3C, HDAC5, SLC35A2, LDB3, GJC1, SLC35E2B, EEF2, PRKACB, GLRA2, SIX4, CIAPIN1, NKX2-5, BAK1,
SMR3B, TFAM, SDF4, LINC00207, MAPRE1, MEF2D, CELA2A, MPI, MAN2A1, FDX1, RFK, ST7, DVL1, NAGK, SND1, ADRB2, TMSB4X, NUDC, BLVRA, AKR1D1, TUBGCP4, OGA, MYCL, CCL24, CPA2,
KCNE1, JPH2, LIN9, LRRC38, ACTC1, SYNRG, NFAT5, ELOVL5, ARHGEF16, MYF6, SOS1, TGFB3, CHMP4C, BCO1, CER1, PADI4, CREB3L2, IRS1, PIGB, HCN2, MYBPC3, KCNA4, OGT, GLO1, RORA,
MAB21L2, CYP4A22, COX5B, SUGP1, MYBPC1, CFI, AGK, PCP4, SCAMP2, KCNMA1, CA12, SOS2, NDUFA1, DNAJC15, TMPO, AIPL1, NUDT3, ARHGEF1, INSR, KCNH2, FBXO7, GALK1, RABAC1, HDAC4, MNT,
KCNJ5, CASR, TRDN, SYNCRIP, MYOCD, XPR1, AJAP1, FEN1, KCNJ12, CRYAB, CSRP3, CDK9, HK2, ATIC, VARS1, GALE, NSL1, DNAJC6, LRPAP1, PHC2, HSP90B1, OSTM1, CEP104, KCNC1, VPS52,
UCHL3, KCNJ8, RPS3, GLRX2, TBX18, LTB, DNAI1, CAMK2B, SCN3A, KHK, NFATC3, PIK3CA, PLEK, RAC2, MTCH2, CAMK2G, TMPRSS15, PRSS12, ACTA1, ANXA5, AGTR1, CNTN2, PLAGL2, NFKBIA, GCNT4,
CACNA1S, PGC, SNRPA1, SGCD, HDAC9, SMCP, ANKRD1, PPARA, GNAQ, ADD3, GDF6, FXYD1, AHCY, ETF1, ISL1, PRKD1, MSTN, RPS6KB1, KLK6, TPM3, SERPINB8, SIRT1, GSK3B, LOXL1, FOXRED1,
MYOM2, PTPA, BNIP3, ACRBP, CD58, ANGPTL7, COL1A1, PGM2, A4GALT, CCND2, NRG1, RAB10, FEZF1, PARVA, ANXA11, MCAT, BCS1L, NPHS1, ANK2, KCNJ4, S100A1, UTRN, RCAN1, LACTB, FUT4,
XIRP1, SI, EFNB1, APRT, CYP4A11, MYRF, QDPR, SOX2, OBSCN, AKAP13, TCF4, BAG1, PALLD, NTSR1, KCNE2, KERA, SYNE1, COPS2, MAPK8, OR6B2, CLNS1A, PRCP, RPE65, TNKS, HMBS
